Organism: Homo sapiens
Source: Rat Genome Database disease ontology annotations
Evidence codes: EXP inferred from experiment; IAGP association of genotype and phenotype; ISO sequence orthology; ISS sequence or structural similarity

Genes annotated directly (1):
- LAMP2 (lysosome associated membrane protein 2): EXP from CTD; IAGP from ClinVar; IAGP from OMIM; 26 more

Disease: Danon disease
A lysosomal storage disease that is characterized by cardiomyopathy, skeletal myopathy and intellectual disability and has material basis in mutations in the LAMP2 gene.
Identifier: DOID:0050437
Synonyms: Antopol disease; glycogen storage cardiomyopathies; glycogen storage cardiomyopathy; glycogen storage disease IIB; Glycogen Storage Disease Limited to the Heart; glycogen storage disease type 2B
Parent terms: is a cardiomyopathy; is a X-linked dominant disease; is a glycogen storage disease; is a lysosomal storage disease; is a X-Linked Intellectual Developmental Disorders
